PMC4613518 F1
Homo sapiens, Enrichr library PFOCR Pathways 2023

Study: PMC4613518
Set type: genes read from a pathway figure of a published paper
Resource: https://pfocr.wikipathways.org/

Genes (9):
AKR1C1, AKR1C21, CUL3, GCLM, HMOX1, KEAP1, MAF, RBX1, RBX1-PS
